# abnormal aorta tunica media morphology

Organism: Mus musculus (genes given as human orthologs)
Source: Harmonizome dataset MPO Gene-Phenotype Associations
Set type: phenotype
Association: gene-phenotype associations from phenotyping studies of knockout mice
Measurement: association by various assays depending on phenotype

any structural anomaly of the middle layer of the aorta wall, containing the smooth muscle layer and elastic fibers (Mammalian Phenotype Ontology, MP_0009873)

Genes (34):
TGFBR2, EFEMP2, POLDIP2, CYBB, PTGIS, EMILIN1, FBLN5, KLF2, MUS81, SLC2A10, MGP, ELN, VAV3, S1PR1, TMBIM1, COL1A1, VAV2, RAMP2, IDUA, ACTA2, FBN1, LOX, MRTFB, CSF2, PDGFB,
DES, KLF15, ACADM, HRAS, TAB1, TGFBR1, ATP7A, PLOD1, COL3A1

Link: http://www.informatics.jax.org/searches/Phat.cgi?id=MP:0009873
